# regulation of defense response

Organism: Xenopus laevis
Source: Gene Ontology annotations
Aspect: biological process
Evidence codes: IEA electronic annotation

Any process that modulates the frequency, rate or extent of a defense response.

Genes annotated directly (3):
- fbxl20.L (F-box and leucine-rich repeat protein 20 L homeolog): acts upstream of or within, IEA
- fbxl20.S (F-box and leucine-rich repeat protein 20 S homeolog): acts upstream of or within, IEA
- lacc1.L (laccase (multicopper oxidoreductase) domain containing 1 L homeolog): acts upstream of or within, IEA

Further genes annotated to more specific terms (62):
extl3.L fucolectin-e.S tlr6.L tlr1.L brcc3.L macir.L acod1.L sarm1.L casp1.S csnk1a1.L cptp.L xiap.L tlr7.L tbk1.L tasl.S traf3.L XB5774338.L brd4.L gpsm3.S ptx.S n4bp1.L abhd8.L metrnl.L setd6.L ripk1.L
lats2.S XB5776174.S mapk8.L lats2.L unc93b1.L myd88.S spsb3.L parp1.L myd88.L ifi35.L tlr2.S extl3.S ikbke.S acod1lb.L ikbke.L sarm1.S gpatch3.L casp1.L ripk2.S tasl.L XB5899881.L ttc1.S XB5776174.L otud4.S slc15a4.L
fxr1.L gpsm3.L brd4.S tifa.S samhd1.L fucol-e.2.S fxr1.S lgr4.S ripk2.L traf3.S XB5953580.L tlr5.L

Identifier: GO:0031347
Parent terms: is a regulation of response to stress
Regulates: regulates defense response
Child terms with annotated genes: regulation of antimicrobial humoral response (2); regulation of cellular defense response (6); negative regulation of defense response (8); positive regulation of defense response (26); regulation of innate immune response (45); regulation of defense response to virus (2); regulation of inflammatory response (14)
